Organism: Mus musculus
Source: Enrichr library Allen Brain Atlas
Set type: genes expressed above or below the brain average in a brain structure
Resource: http://www.brain-map.org/

Up-regulated or higher (301):
A1bg, Abhd10, Abra, Abraxas2, Acadm, Acot13, Acrv1, Adamdec1, Agpat3, Agr3, Agrn, Aldh1a3, Ambn, Ampd2, Ankrd28, Ap2m1, Apobr, Armcx5, Armcx6, Asb1, Atp6v0a1, Atp8b1, Atpsckmt, Batf, Bbs4,
Bbs5, Bcas3, Bcl2, Blmh, Bpifb1, Brca2, C12ORF73, C14ORF119, C14ORF80, C1ORF233, C1ORF68, C2ORF72, C4ORF19, C9orf72, Cand2, Capn1, Carmil2, Casp9, Catsper2, Ccdc138, Ccdc18, Ccdc8, Ccdc89, Cd48, Cd83,
Cdh23, Cdr2, Cdr2l, Cgnl1, Chaf1a, Chaf1b, Chchd1, Chek1, Chrac1, Chrna1, Chrne, Clrn3, Cnst, Col2a1, Coq7, Cpap, Cpxm1, Crebl2, Crebzf, Crybg2, Csgalnact2, Csnk1g3, Cyp2s1, Dbx1, Dck,
Dcp1b, Ddt, Ddx3x, Ddx47, Dennd2c, Dguok, Dip2c, Dnajc1, Dock5, Dtd1, Eef1d, Eif2b3, Entpd3, Erc1, Ercc5, Ermp1, Esyt1, Etv3, Exosc4, Fam163a, Fam78b, Fanca, Fancm, Fbxw10, Fcf1,
Fndc8, Foxj3, Fsip2, Fstl1, Fyttd1, Galntl5, Garin5a, Gask1a, Gga3, Ggct, Gjb3, Glb1, Glrx5, Gpha2, Grk4, Gsdme, Gstm1, Gtf2a1l, Haus1, Hecw1, Higd1c, Hmx1, Hpf1, Ifng, Ift122,
Il22ra1, Impg1, Inca1, Insl6, Ints4, Isca2, Itgb5, Itpkc, Jak3, Kat5, Kbtbd3, Kcna3, Kdm2b, Kdm5d, KIAA1324L, Kif26b, Klf1, Krt16, LOC730159, Lpp, Lrit2, Lrrc27, Lrrc69, Lypd6b, Mbnl1,
Mdh1b, Med31, Megf11, Micall2, Mitd1, Mkrn2, Mkrn3, Mmel1, Mospd3, Mrap2, Mrgprf, Mrpl18, Mrpl22, Mrpl35, Mrpl9, Mthfsd, Myh14, Myh7, Myo1a, Myo3b, Nacc2, Nat1, Nbeal2, Ndufaf2, Nhlh1,
Nkrf, Nodal, Nol9, Nox3, Nsmaf, Nsrp1, Nsun4, Nudt21, Nyx, Oasl2, OR2T8, Or4b1, Or56a3, P2rx5, P2rx6, Pals1, Paqr5, Paqr8, Pars2, Pcdha2, Pcdhb16, Pdcd2, Pde6b, Pgghg, Pgm3,
Phospho2, Pif1, Pkd2l1, Plac8, Plb1, Pld1, Plekha8, Plekhf2, Plekhg3, Ppih, Ppip5k2, Prodh2, Prrx1, Prss22, Prss42, Psmd5, Ptcd2, Ptk6, Rab30, Rap2c, Rchy1, Recql5, REG1A, Rel, Retsat,
Rgs6, Rhag, Rhoj, Rida, Rinl, Rnd2, Rnf128, Rnf222, Rpusd4, Rtn2, S100a9, Sdr39u1, Sec24a, Senp5, Spp1, Sgpp2, Sipa1l2, Slc16a12, Slc27a3, Slc36a4, Slc38a4, Snrnp48, Snrpd3, Spag1, Spmap2,
Srprb, Stat2, Stk31, T, Taf5, Taok2, Tas2r146-ps1, Tbx15, Tbx21, Tbxas1, Tent5d, Tff3, Tgfb1i1, Tll1, Tmem192, Tmem207, Tmem62, Tmem87a, Tmigd1, Tmprss12, Tmtc3, Tonsl, Tpd52l1, Tpo, Traf7,
Trim36, Trim7, Tsfm, Ttbk1, Ttc9c, Ttf2, Tubgcp3, Tysnd1, Ube2v2, Ublcp1, Upf2, Usp39, Usp50, Usp8, Vps33b, Xrra1, Xtbd1, Yars1, Yes1, Ypel5, Zcchc17, Zfp276, Zfp3, ZNF275, ZNF384,
Zscan29

Down-regulated or lower (300):
Abca9, Abhd15, Acbd7, Adamts20, Adgrf2, Ajap1, AKR1C4, Alas2, Amotl2, Ang, Ankdd1b, Apbb1ip, Aqp2, Arhgap1, Arhgap10, Arl13a, Arl4a, As3mt, Asb11, Asb17, Bnc1, Atf7ip2, Atp7a, B4galt4, Baz1a,
Bhmt, Bmp2k, Bsx, C11ORF65, C1ORF111, C1qtnf3, C2ORF49, C2ORF50, C3ar1, C7ORF31, C9ORF117, Cacna1g, Cacna1s, Calb1, Cav3, Ccdc73, Ccr8, Cd177, Cdca3, Cel, Cenpe, Cenpk, Cenpp, Cep57l1, Cfap65,
Chrng, Cldn19, Clec4a2, CMTM2, Cnfn, Cnksr1, Cnn2, Cnot8, Col1a1, Commd1, Cpne2, Cxcl17, Cxcr1, Cyp20a1, CYP3A7, Cyp7b1, Dbf4, Dhtkd1, Doc2b, Dpep1, Dpyd, Dsg1a, Eef2kmt, Egfr, Emp3,
Hlf, Epor, Ercc8, Errfi1, Etv2, Etv4, Eya1, F10, Fbxo6, Fcgbp, Ffar2, Fgf17, Fkbp10, Foxl1, Foxo1, Frmd6, Fscn3, Fyco1, Fzd3, G2e3, Gkn2, Gldc, Gldn, Gnai2, Gpbp1,
Gpr15, Gpr33, Gpx6, Grtp1, Grxcr1, H2az2, Herc6, Hes5, Hk3, Hoxc12, Hoxc9, Hps1, Hs1bp3, Hyal4, Icam5, Ifit1bl2, Ifitm3, Igsf9, Il16, Il17re, Il18rap, Islr2, Itgal, Itgb6, Kcng3,
Kcnk5, Kirrel3, Klf15, Klk10, Klk4, Kmo, Krt79, Krtcap3, Lca5l, Lcp2, Lhx6, Lox, Loxl4, Lrg1, Lrrc23, Lrrc8b, Lum, Marchf1, Marchf4, Mcoln2, Mei4, Mfge8, Mgst1, Mmp10, Mmp28,
Mov10, Mro, Mrpl33, Msn, Mthfs, Mtnr1b, Mtx1, Mylip, Mzf1, Nadsyn1, Nat14, Nccrp1, Nckap1l, Ndp, Nek11, Nhlrc3, Nkd1, Nmu, Nnmt, Npas2, Npm3, Nr2f2, Nr3c1, Odad4, Opn4,
OR3A3, Or4d6, Osr2, P2ry1, P2ry6, Palld, Paqr6, Pate2, Pbld1, Pcdhga10, Pcdhga11, Pcdhga7, PCDHGB3, Pcdhgb5, Pck2, Pde11a, Pdia2, Pgk2, Pik3r6, Pkd2l2, Pla2g4f, Plxnc1, Pnp, Pof1b, Polr2d,
Pou4f2, Ppm1m, Prkcq, Psmd8, Ramp1, Rbm39, Rbm44, Rfx6, Cck, Ripor2, Rnase11, Rorb, Rpl27, Rrm2, Rs1, S100a13, Saxo2, Scgb1a1, Scube2, Scube3, Sec61a1, Septin12, Serpina10, Spic, Serpinb9,
Sfxn1, Sh2d1a, Sh2d6, Sh3yl1, Slamf9, Slc16a7, Slc17a9, Slc22a14, Slc22a16, Slc22a6, Gda, Slc44a4, Slc66a1, Slc68a1, Slc6a14, Slc6a18, Slco2b1, Smarca1, Spag8, Spam1, Spata25, Sqor, Sra1, St14, St8sia6,
Stac, Sult1b1, Svbp, Syne2, Syt10, Tac1, Tas2r131, Tceal7, Tcp11l2, Thbs2, Tinagl1, Tm9sf1, Tmed6, Tmem100, Tmem121b, Tmem167, Tmem202, Tmem221, Tmem47, Tmem91, Tnfaip8, Tnik, Tnip3, Tom1l1, Tpm3,
Tram1, Ttpa, Ttpal, Ubqlnl, Ucp1, Unc5d, Usp46, Vamp7, Vwa3b, Wipf1, Xbp1, Ypel1, Zbtb22, Zbtb37, Zdhhc2, Zdhhc6, Zfp37, Zfpl1, Zmat1, ZNF362, ZNF446, ZNF616, ZNF7, ZNF705A, ZNF778

Set: intermediate stratum of r3BI
